Organism: Homo sapiens
Source: Enrichr library DisGeNET
Set type: genes associated with a disease
Resource: https://www.disgenet.org

Genes (25):
- KCNJ6 (potassium inwardly rectifying channel subfamily J member 6)
- MOCS2 (molybdenum cofactor synthesis 2)
- TUFM (Tu translation elongation factor, mitochondrial)
- PHGDH (phosphoglycerate dehydrogenase)
- MCCC2 (methylcrotonyl-CoA carboxylase subunit 2)
- GLYCTK (glycerate kinase)
- HPRT1 (hypoxanthine phosphoribosyltransferase 1)
- GCDH (glutaryl-CoA dehydrogenase)
- TSEN54 (tRNA splicing endonuclease subunit 54)
- CRLF1 (cytokine receptor like factor 1)
- SETBP1 (SET binding protein 1)
- OPA1 (OPA1 mitochondrial dynamin like GTPase)
- ALG11 (ALG11 alpha-1,2-mannosyltransferase)
- CYB5R3 (cytochrome b5 reductase 3)
- MOCS1 (molybdenum cofactor synthesis 1)
- ADSL (adenylosuccinate lyase)
- PTS (6-pyruvoyltetrahydropterin synthase)
- VPS53 (VPS53 subunit of GARP complex)
- ACP2 (acid phosphatase 2, lysosomal)
- GBA1 (glucosylceramidase beta 1)
- ASPA (aspartoacylase)
- TSEN2 (tRNA splicing endonuclease subunit 2)
- CARS2 (cysteinyl-tRNA synthetase 2, mitochondrial)
- MCCC1 (methylcrotonyl-CoA carboxylase subunit 1)
- PSAT1 (phosphoserine aminotransferase 1)

Gene list: Opisthotonus
